Set: BL3720 (KDM4B)
Species: Homo sapiens
Database: Harmonizome dataset NURSA Protein Complexes
Set type: protein complex
Association: protein-protein complex associations by identification of protein in complex recovered using IP-MS
Measurement: protein complex by immuno-precipitation followed by mass spectrometry

Genes (224):
ACTB ACTC1 ACTG1 ACTG2 ACTN4 AFF4 AHNAK AHSA1 AKAP8L ALDOA ANKRD28 ANXA2 API5 ARHGEF2 BACC1 C4A C4B CALML5 CAND1 CAST CBR1 CCAR2 CCT2 CCT3 CCT4
CCT5 CCT6A CCT7 CCT8 CDK9 CLCF1 CNOT1 CRBN CSE1L CYP2W1 DBT DCAF1 DCD DDB1 DDX17 DDX19A DDX39A DDX3Y DDX46 DDX5 DLAT DLST DNAH17 DNAH2 DNAJA1
DNM2 DSG1 DSP DYNC1H1 EEF1A1 EEF1A2 EIF4A1 EIF4A2 EIF4A3 ELP1 ELP2 ELP3 ELP4 ELP6 ENO1 F11R FAP FASN FEN1 FHL2 FHL3 FLG2 FLNA FLNB FUBP1
GABRE GAPDH GATAD2A GATAD2B GCN1 GOLGA5 GPI GTF2I GTF2IRD1 GTF3C5 HCFC1 HDAC1 HDLBP HELLS HNRNPD HNRNPK HNRNPM HNRNPU HRNR HSD17B4 HSP90AA1 HSP90AB1 HSP90B1 HSPA1A HSPA1B
HSPA1L HSPA2 HSPA5 HSPA6 HSPA8 HSPB1 HSPD1 HUWE1 IPO9 IQGAP1 JUP KDM4A KDM4B KHSRP KIF23 KIF2C KPNB1 LDHA LDHB LMNA LRRC69 LYZ MAD1L1 MAP7D3 MATR3
MGA MLLT1 MLLT3 MSH2 MSN MT2A MTA2 MYH11 MYH9 NACA NADSYN1 NDRG1 NF2 NIBAN2 NONO NUDC NUMA1 OGDH OR2T5 PARP1 PBRM1 PCBP1 PCBP2 PDHX PGAM1
PGK1 PHGDH PKM PKP1 PLA2G4A PLCD1 PNMA8A PPIA PPP6C PPP6R1 PPP6R2 PPP6R3 PRDX1 PRDX2 PRDX6 PRKDC PRPF19 PTBP1 PUF60 RACGAP1 RAN RBM26 RCN1 RFC2 RFC4
RFC5 RIF1 RPL11 RPL19 RPL7 RPLP0 RPRD2 RPS27A RUVBL1 RUVBL2 SEMA6C SEPTIN9 SFPQ SH3PXD2B SMC2 SNRNP200 SNRPA SPTBN1 TANC2 TARDBP TBC1D10C TKT TOP2A TPI1 TPR
TRIM21 TRIM28 TRIP13 TTF2 TUBA1B TUBA1C TUBA3E TUBB TUBB2A TUBB3 TUBB4B TUBB6 UBA1 UBA52 UBC UBQLN1 UBR5 WIZ WRNIP1 XRCC6 YWHAB YWHAE ZC3H18 ZNF414
